angiosarcoma
Homo sapiens, Rat Genome Database disease ontology annotations

A vascular cancer that derives from the cells that line the walls of blood vessels or lymphatic vessels.

Identifier: DOID:0001816
Synonyms: angiosarcomas; hemangiosarcoma; hemangiosarcomas
Parent terms: is a sarcoma; is a vascular cancer
Child terms with annotated genes: breast angiosarcoma (3)
Evidence codes: EXP inferred from experiment; IAGP association of genotype and phenotype; IDA direct assay; IEP expression pattern; IMP mutant phenotype; ISO sequence orthology

Genes annotated directly (21):
- VEGFA (vascular endothelial growth factor A): EXP from CTD PMID:17569031
- MED12 (mediator complex subunit 12): IAGP from ClinVar PMID:21868628
- STAT3 (signal transducer and activator of transcription 3): IDA PMID:18700251
- TEK (TEK receptor tyrosine kinase): EXP from CTD PMID:17569031
- HRAS (HRas proto-oncogene, GTPase): EXP from CTD PMID:10930038
- JUN (Jun proto-oncogene, AP-1 transcription factor subunit): EXP from CTD PMID:17569031
- TP53 (tumor protein p53): EXP from CTD PMID:10626228; ISO from CTD PMID:10930038; ISO PMID:26440310
- KRAS (KRas proto-oncogene, GTPase): EXP from CTD PMID:10930038
- GJA4 (gap junction protein alpha 4): EXP from CTD PMID:17569031
- KDR (kinase insert domain receptor): EXP from CTD PMID:17569031
- KCNN4 (potassium calcium-activated channel subfamily N member 4): IEP PMID:27531900 | ameliorates, IMP PMID:27531900
- MYC (MYC proto-oncogene, bHLH transcription factor): EXP from CTD PMID:17569031; IAGP PMID:26440310
- FLT1 (fms related receptor tyrosine kinase 1): EXP from CTD PMID:17569031
- CSF3 (colony stimulating factor 3): EXP from CTD PMID:9774950
- COL18A1 (collagen type XVIII alpha 1 chain): EXP from CTD PMID:17569031
- CCND1 (cyclin D1): EXP from CTD PMID:17569031
- PLCG1 (phospholipase C gamma 1): EXP from CTD PMID:24633157
- VEGFC (vascular endothelial growth factor C): EXP from CTD PMID:17569031
- CTNNB1 (catenin beta 1): EXP from CTD PMID:13678655
- PTPRB (protein tyrosine phosphatase receptor type B): EXP from CTD PMID:24633157; IAGP PMID:24633157; IAGP PMID:26440310
- ANGPT2 (angiopoietin 2): EXP from CTD PMID:17569031

Further genes annotated to more specific terms (1):
PIK3CA
